Organism: Homo sapiens
Source: miEAA, miRWalk GO mature

microRNAs (96):
hsa-miR-98-5p hsa-miR-33a-5p hsa-miR-99a-3p hsa-miR-628-5p hsa-miR-423-3p hsa-miR-339-5p hsa-miR-24-3p hsa-miR-361-5p hsa-miR-100-5p hsa-miR-877-5p hsa-miR-124-3p hsa-miR-25-3p hsa-let-7b-5p hsa-miR-125a-5p hsa-let-7c-5p hsa-miR-935 hsa-miR-15a-5p hsa-miR-652-3p hsa-miR-423-5p hsa-let-7e-5p hsa-miR-122-5p hsa-miR-132-3p hsa-miR-222-3p hsa-miR-146a-5p hsa-miR-149-5p
hsa-miR-92b-3p hsa-miR-1180-3p hsa-miR-16-5p hsa-miR-769-3p hsa-miR-497-5p hsa-miR-3200-3p hsa-miR-17-3p hsa-miR-335-5p hsa-miR-1260b hsa-miR-375-3p hsa-miR-27b-3p hsa-miR-96-5p hsa-miR-484 hsa-miR-1268a hsa-miR-26b-5p hsa-miR-155-5p hsa-miR-198 hsa-miR-744-5p hsa-miR-378a-5p hsa-miR-342-5p hsa-miR-1-3p hsa-let-7d-5p hsa-miR-324-3p hsa-miR-424-5p hsa-miR-320b
hsa-miR-10b-5p hsa-miR-18a-3p hsa-miR-221-3p hsa-miR-615-3p hsa-miR-30a-5p hsa-miR-29c-3p hsa-miR-331-3p hsa-miR-324-5p hsa-miR-21-5p hsa-miR-1229-3p hsa-miR-455-3p hsa-let-7a-5p hsa-miR-196a-5p hsa-miR-20a-5p hsa-miR-197-3p hsa-miR-491-5p hsa-miR-186-5p hsa-miR-17-5p hsa-miR-34a-5p hsa-miR-93-5p hsa-miR-125b-5p hsa-miR-328-3p hsa-miR-192-5p hsa-miR-19b-3p hsa-miR-93-3p
hsa-let-7f-5p hsa-miR-1296-5p hsa-miR-421 hsa-miR-10a-5p hsa-miR-7-5p hsa-miR-215-5p hsa-miR-22-3p hsa-miR-454-3p hsa-miR-92a-3p hsa-miR-99a-5p hsa-miR-10a-3p hsa-miR-23a-3p hsa-miR-766-3p hsa-miR-193b-3p hsa-miR-204-5p hsa-miR-877-3p hsa-miR-320a-3p hsa-miR-296-3p hsa-miR-23b-3p hsa-miR-1301-3p hsa-miR-1226-3p

microRNA set: GO0006368 transcription elongation from rna polymerase ii promoter
